Organism: Homo sapiens
Source: Harmonizome dataset LINCS KinomeScan Kinase Inhibitor Targets
Set type: small molecule
Association: kinase-small molecule associations by percent inhibition of kinase by small molecule
Measurement: chemical bioactivity

Genes (21):
PLK1, SLK, PIK3CB, BMP2K, NUAK2, NEK2, PLK2, PIM1, MAST1, PLK3, MAP3K1, RIOK1, CSNK2A2, CAMK2A, PIP4K2B, PKN2, RIOK3, ROCK1, DAPK1, SRPK3, NEK9

Gene list: GSK461364
